Organism: Homo sapiens
Source: miEAA, NPInter mature

microRNAs (11):
hsa-miR-212-5p hsa-miR-130b-3p hsa-miR-301a-3p hsa-miR-149-3p hsa-miR-130a-3p hsa-miR-301b-3p hsa-miR-454-3p hsa-miR-369-3p hsa-miR-3666 hsa-miR-3064-3p hsa-miR-6504-3p

microRNA set: NONHSAG030101
